Gene set: affective disorder
Species: Homo sapiens
Database: Harmonizome dataset GAD Gene-Disease Associations
Description: disease cluster belonging to disease group psych (Genetic Association Database)
Set type: disease
Association: gene-disease associations curated from genetic association studies
Measurement: genetic association by data aggregation from genome-wide association and other genetic association studies

Genes (8):
- ACE (angiotensin I converting enzyme)
- DAOA (D-amino acid oxidase activator)
- DRD3 (dopamine receptor D3)
- DUSP6 (dual specificity phosphatase 6)
- GPR50 (G protein-coupled receptor 50)
- NCAM1 (neural cell adhesion molecule 1)
- PLA2G2A (phospholipase A2 group IIA)
- SLC6A4 (solute carrier family 6 member 4)
